Organism: Mus musculus
Source: miEAA, miRPathDB GO Biological process mature

microRNAs (16):
mmu-miR-135a-5p, mmu-miR-135b-5p, mmu-miR-335-5p, mmu-miR-369-5p, mmu-miR-493-3p, mmu-miR-328-3p, mmu-miR-1948-3p, mmu-miR-1968-5p, mmu-miR-1843a-3p, mmu-miR-409-3p, mmu-miR-673-3p, mmu-miR-3058-5p, mmu-miR-1224-5p, mmu-miR-486b-5p, mmu-miR-486a-5p, mmu-miR-3077-3p

microRNA set: regulation of immune system process
